# Cancer stem cell, Blood, Colorectal Cancer

Organism: Homo sapiens
Source: CellMarker 2.0
Tissue: Blood
Condition: Colorectal Cancer

Marker genes (1):
- DCLK1 (doublecortin like kinase 1): experiment (PMID 25631749)

Papers: Upregulation of circulating cancer stem cell marker, DCLK1 but not Lgr5, in chemoradiotherapy-treated colorectal cancer patients. Tumour biology : the journal of the International Society for Oncodevelopmental 2015 (PMID 25631749)
